microRNA set: GO0006183 gtp biosynthetic process
Species: Mus musculus
Database: miEAA, miRWalk GO mature

microRNAs (2):
- mmu-miR-124-3p
- mmu-miR-324-3p
